GO term: muscle attachment
Species: Drosophila melanogaster
Database: Gene Ontology annotations
Description: The developmental process in which a skeletal muscle attaches to its target (such as bone or body wall).
Identifier: GO:0016203
Parent terms: is a multicellular organismal process; part of skeletal muscle organ development
Child terms with annotated genes: determination of muscle attachment site (1)
Aspect: biological process
Evidence codes: IMP mutant phenotype

Genes annotated directly (1):
- rhea (rhea): involved in, IMP PMID:9136017

Further genes annotated to more specific terms (1):
- Grip (Glutamate receptor interacting protein)
